# XXXR

Organism: Caenorhabditis elegans
Source: WormBase anatomy annotations

Embryonic head hypodermal cell

Genes expressed here (17):
- cdc-5L (Cell division cycle 5-like protein): WBPaper00040986
- daf-2 (Insulin-like receptor subunit beta;Protein kinase domain-containing protein;receptor protein-tyrosine kinase): WBPaper00040492; WBPaper00064632 | enriched, WBPaper00061651
- daf-5 (Ski protein homolog): WBPaper00006391
- daf-9 (3-ketosteroid oxygenase;Cytochrome P450): WBPaper00006519; WBPaper00032266 | enriched, WBPaper00061340; WBPaper00061651
- eak-3 (Enhancer of AKt-1 null): WBPaper00031480 | enriched, WBPaper00061340
- eak-4 (Protein eak-4): WBPaper00027748 | enriched, WBPaper00061340
- eak-6 (Tyrosine-protein phosphatase non-receptor type eak-6): WBPaper00027748 | enriched, WBPaper00061340; WBPaper00061651
- eak-7 (MTOR-associated protein MEAK7): WBPaper00036472
- eakr-1 (SPX domain-containing protein): WBPaper00060491 | enriched, WBPaper00061340; WBPaper00061651
- hsd-1 (3beta-hydroxysteroid dehydrogenase/Delta(5)-Delta(4) isomerase 1): WBPaper00031897 | enriched, WBPaper00061340
- ncr-1 (NPC intracellular cholesterol transporter 1 homolog 1): WBPaper00024550
- ncr-2 (NPC intracellular cholesterol transporter 1 homolog 2): WBPaper00024550
- nhr-49 (NR LBD domain-containing protein;Nuclear hormone receptor family member nhr-49): WBPaper00040986
- saeg-2 (Suppressor of activated egl-4 protein 2): WBPaper00040986
- sdf-9 (Protein sdf-9): WBPaper00027748 | enriched, WBPaper00061340
- T22E5.6 (uncharacterized protein): uncertain, WBPaper00060491
- tat-3 (Phospholipid-transporting ATPase): WBPaper00032240

Genes expressed here: WBPaper00060491 (7):
asic-1 asp-9 B0034.5 C06A1.3 dhs-17 F52E1.5 nlp-15

Genes expressed here: enriched, WBPaper00061340 (284):
H24K24.2, F39F10.4, pac-1, fipr-27, htp-3, M04C9.3, col-63, dhs-15, ZC334.12, clec-52, F54C8.6, strt-10, stg-2, nhr-35, pes-23, lpr-6, lips-10, comt-5, clik-2, T23B7.2, mut-14, F53A9.3, F43D2.6, F55G11.2, cutl-28,
C03G6.17, gtnt-51, T19C3.5, scav-5, srp-6, F35G2.3, fbxb-17, F32D1.8, sru-8, F10G8.2, F36H1.11, R05H5.3, C15F1.2, D1086.19, din-1, grl-2, hex-3, rga-6, F32A5.4, egl-46, nex-3, C30G12.2, dnj-14, M163.7, Y15E3A.5,
K05B2.2, spp-24, Y54G2A.36, F36A4.5, srh-184, T21E8.6, prde-1, mltn-4, K02D10.8, Y66D12A.19, npp-25, lbp-1, C09G9.3, F56F11.4, clp-10, T06E4.21, srx-74, Y47D3A.13, fmo-4, tre-2, txdc-12.2, rgs-6, zig-3, F49C5.7, F26F12.3,
Y59C2A.2, nhr-228, lin-14, T24E12.10, ZC84.7, F58E6.11, F18A11.5, cepr-104.2, mes-3, pifk-1B, C46F11.6, bed-3, ZK899.6, F40G9.7, kvs-4, F25H5.2, B0238.9, cutl-12, C17G10.6, fbxb-118, C27C7.1, T01H3.2, ceh-75, Y57G11C.5, Y75B8A.39,
B0228.1, T19C3.6, B0302.5, Y65B4BL.4, gmap-2, Y105E8A.13, cutl-24, H04D03.4, dpy-31, CD4.11, Y110A2AL.7, ZC239.21, let-23, fln-2, F10G7.12, Y6B3B.1, lgc-27, H03A11.2, lpr-3, cbd-1, soc-1, skr-13, srd-41, smz-2, ZK688.7,
gln-5, grl-12, smex-2, sre-39, hil-7, pqn-25, hsp-16.21, tpst-1, cnnm-4, R07B1.11, Y71A12B.10, nlp-59, F47D12.6, lntl-1, lpr-4, cyp-14A2, srw-86, Y53F4B.7, str-23, fkh-4, ceh-39, nas-14, F19B2.6, C13E3.1, atf-8,
pacs-1, F53C3.11, npr-3, csr-1, col-98, R13H4.7, C53H9.3, fipr-7, ccch-5, cpar-1, gst-5, F56H9.6, str-108, Y39G8C.2, wrt-9, lin-3, F16F9.1, K02E2.11, avr-15, lsy-12, mam-5, exc-14, T02B11.6, svh-1, K12G11.6,
K11D12.8, Y51H4A.13, F26A1.3, Y53G8AM.8, T23B5.3, lst-2, mom-1, ptr-22, fmi-1, pap-3, arf-1, C48B4.13, Y22D7AL.6, vab-3, F22F4.5, H09F14.1, arrd-22, F47E1.1, kin-34, tba-7, sre-12, fkh-8, lag-1, gst-35, gad-2,
srd-45, Y45F10D.14, C16C10.9, F28C10.3, R05G6.3, gst-2, F49H12.3, nhr-11, ttr-26, C09F12.2, R01H2.4, cutl-8, col-53, R05D7.2, ztf-25, cutl-9, T19E7.6, C17H12.11, col-68, gpx-5, srt-23, F44D12.6, Y62H9A.14, sru-36, srw-85,
T19H5.6, phf-33, kvs-3, F26A1.8, M01G12.9, cls-3, coel-1, osgn-1, ncs-1, F23H11.4, btb-11, egg-1, ncx-8, F57F5.3, syx-4, his-66, sma-4, F54C1.1, mex-6, cyp-33C3, Y50D4C.5, arrd-2, sre-40, C32B5.13, col-177,
ZC15.10, F59E11.2, Y48G1C.5, C36B1.9, T04G9.7, D2030.12, Y38A10A.11, F32A5.8, C14A4.13, ZK742.4, R05C11.4, frpr-3, lst-1, fbxb-6, melo-1, best-13, dnc-6, fbxb-104, gsto-1, ccch-1, K06H7.1, nhr-208, srd-46, M01A8.1, ppw-1,
ZC239.6, gldi-5, fbxb-101, ints-3, perm-5, ZC13.1, slt-1, hil-8, F37B12.1

Genes expressed here: enriched, WBPaper00061340; WBPaper00061651 (8):
sel-7, eakr-2, stl-1, ceh-8, eakr-4, xxxp-1, clc-31, eakr-3

Genes expressed here: enriched, WBPaper00061651 (44):
- lep-5 (ncRNA)
- obr-2 (Oxysterol binding protein;Oxysterol-binding protein)
- hsp-90 (Heat shock protein 90)
- try-16 (TRYpsin-like protease)
- R05H11.2 (uncharacterized protein)
- pkhm-2 (PH domain-containing protein;RUN domain-containing protein)
- F39E9.7 (pseudo)
- tam-1 (RING-type domain-containing protein)
- cutl-20 (ZP domain-containing protein)
- F28E10.1 (BZIP_Maf domain-containing protein;Flocculation protein FLO11-like;IF rod domain-containing protein;Muscle M-line assembly protein unc-89;Titin;Titin-like;Transposase)
- fbxa-146 (pseudo)
- pept-3 (Peptide transporter 3)
- ptp-10 (Tyrosine-protein phosphatase domain-containing protein)
- cTel55X.1 (Androgen-induced gene 1 protein;FAR-17a/AIG1-like protein)
- gst-7 (putative glutathione S-transferase 7)
- nssp-44 (Neuropeptide-Like Protein)
- T19D12.6 (Laminin G domain-containing protein)
- lir-1 (BED-type domain-containing protein;LIn-26 Related)
- vab-8 (Kinesin-like protein vab-8)
- pbs-4 (Proteasome subunit beta type-2)
- M01H9.3 (uncharacterized protein)
- rpl-31 (Large ribosomal subunit protein eL31)
- F42C5.9 (PH domain-containing protein)
- fat-4 (Delta(5) fatty acid desaturase fat-4)
- pir-2 (TYR_PHOSPHATASE_2 domain-containing protein;putative tyrosine-protein phosphatase pir-2)
- T22C1.6 (Transport and Golgi organization protein 1 homolog)
- F23C8.13 (PDZ domain-containing protein)
- aqp-2 (Aquaporin-9)
- rpl-21 (Large ribosomal subunit protein eL21)
- W03G11.4 (uncharacterized protein)
- Y116F11A.6 (CARD domain-containing protein)
- C29F9.6 (histone acetyltransferase)
- rps-15A (Ribosomal Protein, Small subunit)
- rpl-39 (Large ribosomal subunit protein eL39)
- F35D2.2 (Conserved secreted protein)
- cgef-1 (DH domain-containing protein)
- Y116A8C.7 (pseudo)
- F57A8.1 (Protein TSSC4)
- dap-1 (mammalian cell Death Associated Protein related)
- T16A9.3 (BTB domain-containing protein)
- ZK470.1 (Mpv17-like protein 2)
- fbxa-24 (DUF38 domain-containing protein)
- T09B9.3 (glycerophosphodiester phosphodiesterase family protein)
- W05G11.8 (ncRNA)

Identifier: WBbt:0004579
Parent terms: is a XXX cell; part of anterior ganglion (post)
